Gene set: ADSL
Species: Homo sapiens
Database: Harmonizome dataset Pathway Commons Protein-Protein Interactions
Description: adenylosuccinate lyase. Adenylsuccinate lyase is involved in both de novo synthesis of purines and formation of adenosine monophosphate from inosine monophosphate. It catalyzes two reactions in AMP biosynthesis: the removal of a fumarate from succinylaminoimidazole carboxamide (SAICA) ribotide to give aminoimidazole carboxamide ribotide (AICA) and removal of fumarate from adenylosuccinate to give AMP. Adenylosuccinase deficiency results in succinylpurinemic autism, psychomotor retardation, and , in some cases, growth retardation associated with muscle wasting and epilepsy. Two transcript variants encoding different isoforms have been found for this gene. [provided by RefSeq, Jul 2008] (NCBI Entrez Gene Database, 158)
Link: http://www.ncbi.nlm.nih.gov/gene/158
Set type: interacting protein
Association: protein-protein associations from low-throughput or high-throughput protein-protein interaction data
Measurement: association by data aggregation

Genes (103):
CKB, KRT33B, FARSB, PDE12, PLIN3, DCAF5, VSIG8, DNAJB1, HADHA, NANS, PSMD11, CSTF1, MCM2, EIF4E2, DDA1, NAA38, DRG2, USP15, MYH2, CBR1, EDC3, DCAF17, WDR4, RAD23B, NT5C2,
PPIH, AMBRA1, PGAM2, ANKFY1, PA2G4, MYH4, FABP4, KRT34, LGALS7B, MEPCE, CALML3, PRKDC, AKAP7, OXSR1, RNF40, KRT81, PAIP1, SHMT2, USP4, TYMS, WDTC1, LARS1, NAMPT, UBQLN2, REL,
XPNPEP1, DCP1B, SAE1, CTSC, GTF2I, DDB2, ETFA, GMPS, LSM4, FKBP4, BTF3L4, ECHS1, DDB1, SRM, LAP3, SUMO1, WARS1, TWF1, PRPF31, LRRC15, DCAF1, COPA, EHD4, SEPTIN9, TUT1,
DCAF11, EIF1AX, ALDH7A1, SELENBP1, TARS1, ASNS, API5, CCN3, UBC, CALCOCO2, PGK1, KRT31, PRPF4, LSM2, LTA4H, DCP1A, NPLOC4, CAND1, ALDH9A1, ESD, KRT85, PRPF3, NRBF2, LSM7, IDH3A,
ALDOA, LSM6, PRKAA1
